# FOXD4L5 (forkhead box D4 like 5)

Organism: Homo sapiens
Source: ChEA3 tissue library, all tissues
Content: genes co-expressed with the factor in samples of this tissue

Co-expressed genes (300):
ROCK1P1, FBXO15, RP11-574M7.1, ADAM32, TRAPPC3L, AC008072.1, AL023806.1, CCDC169, ERVW-1, B4GALNT2, SZT2, ZNF670-ZNF695, ZC3H11D, CCDC125, KYNU, CFAP69, IGFL4, CCDC122, HTN1, REXO1L1P, CYP46A1, MYORG, MTRFR, TEX9, RP11-749H20.3,
INTU, POTEC, NXNL2, ZNF471, KCNV1, SRD5A1, EPPIN, SPTLC3, WTIP, TPH2, TIGD1, TMEM182, INO80C, AP002962.1, PGBD2, FGF13, ATP10B, NOPCHAP1, FRK, CYB5R4, FAM47E, BRD4, AC009299.4, CLN5, FCRL5,
ASB4, UTS2B, ZNF37A, PCSK5, CAPS2, AC068279.3, FAM228B, TTC34, CYB5R5, XRCC2, LINC02898, TMEM212, FAM241A, STK33, CMSS1, RPAP2, APOL4, IQCF3, OR11A1, AKR1B15, TEX35, LDHAL6CP, HERC2P4, PRDM7, DYNAP,
TMC2, ASB3, SPATA6L, SCART1, ATXN3, RP11-536C10.3, TCAF2, RP11-455G16.1, CT476828.20, TTC7B, TOGARAM2, ANKEF1, CCDC30, SHISA9, ACOT11, LINC00680, ZSCAN30, PUS7L, MYLK3, KIAA1328, OLA1P3, BMS1P17, CECR7, HLA-L, XAF1,
RPS4XP5, EFCAB6, ZNF37BP, SHC4, GLIPR1L2, RP11-10O17.1, EFCAB3, SULT1B1, AC010091.1, ATP9B, FSIP2, PCDHA4, KCNE4, MIPOL1, NUDT9, RP11-321E2.2, SLC22A25, DDHD1, SNX18P3, C4BPB, TRIM4, RP11-504P24.3, RP5-1063M23.3, RASEF, LHFPL5,
EFHC1, ADAMTSL3, GSTO2, ATP5F1AP10, CT476828.21, CT476828.5, C8orf34, ODF2L, WHAMMP3, DNM1P51, CDC27P1, RP11-308D16.2, FAM111B, BEND6, MCF2L2, HELB, CHMP1B2P, UNC80, SULT1C5P, BLOC1S6, ZNF280D, HTRA4, ABCA9, SLC14A2, CSTPP1,
TMC3, ALPK1, ITPRID1, DNAH8, RP11-453N18.1, RP11-526A4.1, WDPCP, AC093642.5, WFDC11, ARHGAP28, RP11-64D22.1, ANKLE1, RP11-47I22.4, ZNF519, CTD-2311M21.2, DNAJC10, RNASEL, EFCAB12, HTN3, CALHM5, CCDC144A, GALR1, SLFN12L, SBSPON, RGSL1,
ASPA, ANKRD20A3P, RDH16, DPY19L2P2, ALG11, GNRHR2, ASTN2, PPIAL4G, ABO, KLRD1, ADGRF5P1, AC024560.3, KIAA2012, CPN2, REDIC1, DCLK3, DUX4L26, SUCLG2P4, GPR137C, ANKRD20A19P, GBP4, ZNF480, HNRNPA1P54, EYS, RP11-484L7.2,
TSC22D2, TBC1D29P, GOLGA2P5, RP11-586E1.1, RP11-123C5.5, PRR11, ADAMTS16, NEDD4, GOLGA2P11, ACSF3, KRIT1, CCDC83, SPMIP3, RSPRY1, RP11-34P1.4, BX004987.1, HLA-DQA1, RP11-153M7.3, GSTM2, PATE4, HEMK2, C12orf60, ZNF445, PRDM5, ANKRD36BP2,
RP11-552O4.2, TCTN1, AC079753.4, MRNIP, NPFFR1, SUMF1, MOSPD2, RP11-9J18.1, USH2A, ZAN, REL, CYP3A5, CRYBB2P1, DELEC1, FGGY, ABCA6, LINC00933, RP11-822E23.6, ARL17A, POU5F2, ATXN2, ZDHHC15, MROH2A, ZNF705G, LECT2,
BEST3, RP11-307A17.2, MRPS5, TPTEP1, TMEM45A, CYSLTR1, RPS6KL1, NUDT16L2P, SFT2D2, KRTAP5-11, CDK13, TPD52L1, MAB21L4, RILPL2, CNTNAP3B, TBC1D3P5, TBC1D32, KATNAL2, PTPRQ, DCHS2, NPB, RP3-455J7.3, IFNL1, CCDC171, MED9,
NFX1, CTD-2554C21.2, RP11-726G1.1, RP11-124L9.2, KLF8, PLEKHA5, KCNC4, CCDC144BP, CEP43, MROH2B, TPRXL, WHAMMP2, RP1-76C18.1, WFDC1, ZNF844, AL354822.1, MTCO1P1, ZNF621, SLC27A5, TACR2, FMO5, ZNF780A, FAM135B, AL596220.1, CCDC148
